# L-valine:2-oxoglutarate transaminase activity

Organism: Nakaseomyces glabratus CBS 138
Source: Gene Ontology annotations
Aspect: molecular function
Evidence codes: IEA electronic annotation

Catalysis of the reaction: L-valine + 2-oxoglutarate = 3-methyl-2-oxobutanoate + L-glutamate.

Genes annotated directly (1):
- BAT2 (branched-chain-amino-acid transaminase BAT2): enables, IEA

Identifier: GO:0052655
Synonyms: L-valine aminotransferase activity; L-valine-2-oxoglutarate transaminase activity
Parent terms: is a branched-chain-amino-acid:2-oxoglutarate transaminase activity
